nitric-oxide synthase inhibitor activity
Sus scrofa, Gene Ontology annotations

Binds to and stops, prevents or reduces the activity of nitric oxide synthase.

Identifier: GO:0036487
Synonyms: nitric oxide synthase inhibitor activity; NOS inhibitor activity
Parent terms: is a enzyme inhibitor activity; is a nitric-oxide synthase regulator activity
Aspect: molecular function
Evidence codes: IEA electronic annotation

Genes annotated directly (2):
- ATP2B4 (ATPase plasma membrane Ca2+ transporting 4): enables, IEA
- DDAH1 (dimethylarginine dimethylaminohydrolase 1): enables, IEA
